# DGCR6L

Organism: Homo sapiens
Source: miEAA, NPInter mature

microRNAs (10):
- hsa-miR-449b-3p
- hsa-miR-548s
- hsa-miR-615-3p
- hsa-miR-449c-3p
- hsa-miR-34b-3p
- hsa-miR-942-5p
- hsa-miR-449a
- hsa-miR-34a-3p
- hsa-miR-34c-3p
- hsa-miR-1275
